positive regulation of biological process (part 2 of 2)
Homo sapiens, Harmonizome dataset GO Biological Process Annotations 2015

Any process that activates or increases the frequency, rate or extent of a biological process. Biological processes are regulated by many means; examples include the control of gene expression, protein modification or interaction with a protein or substrate molecule. (Gene Ontology, GO_0048518)

Link: http://amigo.geneontology.org/amigo/term/GO:0048518
Set type: biological process

Genes, continued:
ARHGAP35, STAM, CSF2, U2AF2, KHDRBS1, CLSPN, ACER2, AIRE, PDE4B, YIF1A, CAVIN3, RAB3IL1, SIX4, LAMTOR3, TGFBR1, WDFY3, KMT2D, ARHGEF5, PAX3, DENND4A, CBFA2T3, FOXD3, MID1IP1, GLI2, WIZ,
TBC1D8, LGR6, ADCY8, CCDC62, ENC1, RHOG, PSMA1, SPHK1, EPHA1, CD247, FKBP1A, FLT3, CDC34, WASF2, SERTAD3, GATA6, CYFIP1, HEY2, PDCD7, RAC3, ACAP1, WIPF3, PLK1, POLR3B, CREB3,
PDE1C, PDCD1, ATP1B2, TWSG1, SLC38A9, DYNAP, MAPK14, HMGN5, DPYSL2, CCNY, FXN, CDK13, DOCK4, HMG20B, RHEB, PRDM16, GRIK1, UTS2, MSH3, CAND2, HTR2B, ARFGEF1, NSMCE2, CCNH, WNT16,
GDF1, C1QTNF1, EGR4, WNT7A, CTSA, VWC2L, ASPM, FGD4, FOXK2, EIF2B5, TFG, IL1RN, EPHA2, CARD11, TCF7L1, EHF, ACR, CNTN1, AFF1, SOX5, AAMDC, CCND2, COCH, NFATC1, PNP,
RGN, AKAP9, TRIM31, KAT2B, ARID3A, NR3C1, PARP1, RASGRF1, ARHGDIG, ATRX, DYRK1B, HRK, OPRM1, MTF2, CYP27B1, NLRP10, CCNT2, PPM1A, TOPORS, CHMP4B, DCTN1, TP53INP1, BMAL1, RGS19, TIPIN,
FOXO1, WNT2B, TAF11, NAA15, DNM2, XDH, GTSE1, PTN, SFTPD, FOXJ2, ALDH1A3, TAB1, PRKD2, RELA, DDX60, CASP14, SOX6, GRB10, P2RY12, TNF, EDEM1, TPP1, UBE2O, UBB, ABLIM2,
BCL3, TBX1, CAND1, IRAK3, ZFPM1, WNK3, EVC, SMPD1, SUPV3L1, TRIL, S1PR4, CDH2, SPIC, AVPR1A, CALY, TIAM2, MTCH1, BASP1, NPC1, POLR3A, IGF1, SNW1, NANOS3, S1PR2, TMBIM1,
GIT1, PELP1, TMEM100, CCL28, LIMS2, DCAF6, RPS6KB1, HOXB4, ARPC1A, GPR161, SERPINF2, CCND3, LHX1, ABLIM1, MKKS, NOS3, PTK7, WNT7B, STN1, UNC5A, HINFP, ATXN7, ACE, PRTN3, CXCL12,
MYADM, FOXO3, ACHE, CALCRL, FUBP1, CEBPD, PIN1, IST1, MARCO, ALS2, CDH4, S100A10, CD3E, NFKBIA, VSX2, NOXA1, BRINP3, CCAR2, REG3G, HSPH1, UBE2S, MAP3K20, JUP, GRIP1, TSC2,
MAP3K4, RFX6, CTDSP2, MARK4, PRAMEF1, NPRL2, KCNIP1, RREB1, SOAT1, HIVEP3, AGO2, EEF1D, NMUR1, PLAGL1, LCK, TBL1XR1, HES5, CCL5, RABGAP1, RBM19, ARHGAP11B, GRIN1, SELP, HSP90AB1, GADD45A,
GPR183, DAB2, TENM1, NEUROD1, PTX3, PPM1F, IL36G, LMAN1, ALDH3A1, DPYSL3, CNST, ARPP19, RHBDD3, PFN1, PERP, RBM3, NPAT, STUB1, EDA, FGD2, HIPK2, CFTR, RBM15, ONECUT1, PIM2,
MMD2, SLC1A3, IL2RA, CRH, HCAR2, SLC27A1, TRIM21, ARHGAP4, NLRP12, NRARP, CDH3, DLX6, RHBDD1, ATG14, CSPG4, COL1A1, MAP2K6, TRAF6, PTCH1, IDO1, KRAS, LRAT, LRP1, ZP4, CHM,
GGA1, HCFC1, ARHGEF18, STK16, AGAP3, GCNT2, EPHA7, CFLAR, MC4R, SYTL2, KIF26B, NTN3, UACA, TIGIT, MED30, LCN2, HNRNPAB, ERP29, MEDAG, TLR5, BST2, LGALS16, PRR16, C1R, WNT11,
EN2, UNC93B1, MMP1, GRIN2A, NSMCE1, SH3GLB1, SLC26A9, S100A9, EZH2, HSPA5, RAB2B, DLGAP5, CBFA2T2, CCL2, PHF2, EP300, GHRH, RC3H1, DOK7, RUVBL2, NPPB, PTPA, CAV1, YEATS4, SRGAP1,
SETX, PRDM1, IFNA8, FABP3, CDC42, PSMD6, ILF3, STK17B, TERT, TXNIP, MGMT, C1QTNF12, RGS13, RFTN1, PURA, IL9, LIG4, HTR4, UHRF1, KDF1, FGFR2, GAB1, TBC1D21, DRD4, CNPY2,
TMEM59, TSC1, MCL1, CHEK2, CYP17A1, RCBTB2, RALA, MON2, PRMT2, GRB2, EAPP, HOXC10, RABGAP1L, MAP3K10, PHKG2, FEV, PHOX2B, HOXB1, TMED4, CXXC1, SYT1, BAIAP2L1, GGA3, TRIM26, CNOT9,
YWHAE, SPOP, P2RX7, RASGRP4, GAPDHS, HAP1, SOS1, WAC, ROCK2, TNFRSF8, MAP1B, POLR1C, BIK, IL33R, CSNK2B, ZDHHC13, MAFA, MACF1, NCS1, NFKB1, HOXD3, CUX1, KISS1R, TAAR5, TADA3,
PREX2, HLA-G, ZC3HAV1, BMP2, MEPCE, KPNA1, OPRD1, CAMK1, ZMIZ2, ADARB1, CUL1, PSMD10, ACTB, TINF2, BIRC6, VAPA, N4BP2L2, WIPF2, DNAJC10, DDIT4, DEPDC1, CNTFR, H1-5, TAF7, HDGFL1,
RAB3A, EIF2B1, NOCT, PAK1, PPP2R5D, C5AR1, COMMD1, STXBP4, DNAJB11, IL20RB, NCOA2, PLEKHG7, VIPR2, SH2D3C, CD58, MYDGF, TRIM8, LDB2, SRCIN1, MAB21L2, STXBP5L, P2RX5, DSCAM, FANCI, OXT,
TRIM24, RBMX, RGMB, GPIHBP1, PAF1, DEPDC1B, CD226, POLR2J, SLC25A33, KMT2A, PTGER4, FBXW11, CD47, POU4F2, FES, ENDOG, RBM4, IL11, CEP295, TFAP2C, HSF1, CPEB3, CLPX, BRINP1, MR1,
MCHR1, KIF7, EPM2AIP1, APP, DTHD1, TRIP6, CD8A, CMA1, CYSLTR2, HTR1A, UTS2R, DMRT2, VSIG4, FCGR1A, DMD, LGALS3, HOXD13, PRRX1, TARDBP, NANOG, ZP3, TRERF1, ARHGAP42, ARRB2, HTT,
PHOX2A, SP3, C8G, RANGRF, RPS6, DAPK1, C1QC, ELAVL1, DKKL1, APOBEC1, MYC, ING4, APOA2, PILRB, CALCR, RPS27A, BABAM1, ARHGAP11A, CD5, NPAS2, SPDEF, TCAF2, SLC40A1, BLM, ARHGAP6,
TLR9, PSMB10, KMT2B, PDIA5, RIPK3, NAT14, PDLIM7, GDNF, PCID2, RASGRP1, PSMA7, TRIM52, SENP1, CITED1, ARL1, PPP1R15A, OTX1, ISL1, ABRAXAS1, RASGRF2, RASA3, C1QB, LIF, CRLF3, TAS1R2,
ADIRF, TNNI2, TP53INP2, AP3D1, MC2R, SSRP1, MLST8, TAF9B, UIMC1, RFNG, PIDD1, RAP2B, TGFA, NOP2, DDX20, PTRH2, TBC1D25, MEGF8, CRTC2, BIN1, DNAJC24, PSMB7, PSMC4, FEZ1, ATP2B2,
FGF6, XPO4, ERFE, PSMC2, WT1, ATP6V0C, CDC42EP1, STX18, F2RL3, NR1D1, TBCD, PTH1R, FGF12, RGS3, DNAJB6, RYK, RGL4, ETS2, PRPF6, IGBP1, PON1, CCPG1, ALOX12, ABCG1, TANK,
CACNA2D2, CLCF1, BARHL1, CLIC5, PPP1R3G, HSP90AA1, IL1B, IL3, NEDD4L, PRKCB, IFNL2, ARHGAP25, TRIM15, NDFIP1, RPS6KA3, IFNA10, COPS5, SKAP2, AGAP1, SP1, ID3, HPX, RSPO4, APBB1, ADRB2,
ERRFI1, CRP, SALL4, ZBED3, PAX4, SEMA6D, TACR3, NES, DHX36, BLK, ECT2L, CDC7, GLP2R, IRF6, RB1CC1, RIN2, STARD13, LAT2, MUL1, FAM110C, GCG, RABGEF1, IL27, BRINP2, CAV3,
BMP10, ZXDC, TPPP, SPOCK2, DENND2C, RPS2, MYH2, NELFA, OCSTAMP, BTBD10, APPL1, FABP4, RMP64, PPP1CA, PLVAP, HEY1, CBLB, WIPF1, DLX5, ETV2, WNT8B, KLF2, SLC34A1, THBS2, PSMC1,
SHC2, SRY, WWTR1, THY1, CXCL1, UNC13A, EPHA5, SLC26A6, HACD3, APOA5, ANK2, GSX1, BARX2, NR2E3, XRCC3, RNF180, S100A14, SOX17, CSRNP2, NOS2, SOX18, GAS1, ONECUT3, PREB, FSTL3,
NKX3-1, WRAP53, PRKCQ, GH1, CYBA, TNRC6C, PRKCG, AGPAT1, IL1RAPL1, CXCL2, MYD88, UQCC1, NACC1, PRSS2, CSNK1G2, LMCD1, FAM20C, ASXL1, FGF18, HFE, PRKDC, CD80, MCTS1, NR5A1, TGFBR3,
SPRY1, SOX8, MEF2C, GPR3, SRGAP3, AREG, CXCR4, HEATR1, TEK, HPS4, AHSA2P, BRMS1, DLL1, LAMTOR2, GDF3, PPM1E, IL2, EPHA8, AURKAIP1, FKBP1B, MKX, RAMP3, IFITM1, ALOX15B, DMBT1,
CAPN10, RCHY1, MAPKAPK3, MAML3, CDKL3, SRPX2, WASHC1, ARID5A, UBTF, BTG1, ARID5B, SOCS3, ELF1, GPRC5B, USP5, LTK, LHX3, BCL2L13, SCN3B, FOXS1, METRN, HTRA1, NELFB, ANKRD1, MED25,
AGAP11, IQGAP2, MYF5, CDX4, PRKAA1, GUCA2B, PIK3C3, DYRK2, PKN2, SMAD3, FAF1, RPS3, ENAH, BECN1, CDK2, CCR4, ISLR2, ST8SIA1, IL36A, XRCC6, PIEZO1, NOTCH2, ANKLE2, NUPR1, SUPT6H,
LANCL2, GRB14, ELL, FOXP3, CCL11, MAP3K14, CCL14, CHRM1, IRF8, EFNB1, S100A12, MAGI3, ARAP1, PPARGC1B, EDN2, MOB1B, AGO1, THRB, SERTAD2, LHCGR, EOMES, VEGFC, AHCYL1, PLCB2, TMEM161A,
CNOT2, RABEP2, EIF2B2, GFAP, PARP3, HBB, VPS9D1, EAF2, ALOX15, CHTOP, C6orf89, SH3BGR, FIG4, CEBPA, DNA2, PICALM, GHSR, TENM4, NUCLEOLIN, ROR2, MSR1, E2F5, DDX19A, PITX1, PLEKHA2,
SOX11, TAAR2, TFAP4, ATP5IF1, DUSP1, DNMT3B, TNFSF4, CSF1, MESP1, SELE, MYLK3, BMP7, TFAP2A, C1QTNF3, MAP2K2, SH2D1B, CEBPZ, NEUROD2, PRKCI, MBTPS1, TIMP2, SPIRE2, IFNE, ADAMTS9, CNR1,
F11R, STAMBP, GBF1, HOXA3, DDX17, USP16, POLR3H, TGFB2, MED10, GRHL3, AGAP9, PDIA3, TRIM71, STIM1, STK36, CEP131, TOLLIP, CTNNB1, SNX3, CD28, SLC24A2, TNIP1, PLET1, IRF7, IMP3,
DDAH1, SHMT2, IKZF4, ERN1, SEZ6, STING1, TNFSF15, NR1H2, BARHL2, IKBKG, RACGAP1, CNTF, NRP2, MIEN1, UBE3A, MTF1, ARHGEF33, PTGER3, PIP, ADAM8, SMYD3, MADCAM1, NCSTN, TP53BP2, IL21,
GOLT1B, GPBP1, STXBP1, FCGR3A, LBP, EDNRB, ELOB, TNR, IGFBP3, DYNLL2, WWC1, SUMO1, RAF1, NANOS1, PLCG1, EXTL3, VPS37B, ITGB8, NOX4, UCN, UQCC2, ARFGAP1, TBC1D9, HRH1, MAP3K13,
GABPB1, ANAPC5, ASS1, MTBP, TOP2A, SVIP, MEFV, ADRM1, NRCAM, CELF1, IL17C, MSX2, CARD14, SLC30A2, OSM, USF1, CD2AP, SMARCD3, NR4A3, MYRIP, CELF3, POLR2G, TBC1D20, DMRTC2, IFIT2,
CHURC1, ATP6AP1, TCF4, DYNLL1, CHML, ELMO1, MDK, MUC20, PRKAG1, P2RX2, PMAIP1, CHEK1, CDON, CALCOCO1, CHMP2A, TREM2, SKAP1, AKIRIN2, TFEB, PKNOX1, LRRC32, ARNT2, PRKAR2B, THEMIS, ZFAT,
TRPV2, C18orf32, ABI3BP, WDR77, ICE1, CCR2, FGFR3, PLEK, NSMCE3, ARHGEF6, NSMF, IL18R1, FAM13A, CDK9, HSH2D, MAB21L1, SAMD4A, ERBB3, LRRFIP1, WBP2, ERBB2, TUB, CYP26B1, SS18L1, CD19,
TRA2B, PRKACB, NUMB, EIF4EBP1, LARP1, CCL20, DIXDC1, TRIM22, ZNF639, CCL25, DUSP7, TMF1, HAS2, NBN, MEOX2, CTCFL, STAT4, C7, GSAP, GLUD1, TBC1D17, KEAP1, ARHGEF3, RANBP1, RSPO2,
PLA2G6, OTULIN, SERTAD1, GDF9, PBX4, FASTKD4, EPHA4, GPR65, ARHGEF37, RXRA, CHD7, MMP16, PDE1B, FABP1, STMN2, PLXNB3, SEMA3A, CCDC22, OSGIN1, NPM2, ENY2, PUS1, BOK, THRAP3, ARMCX3,
DENND4C, ZHX3, CDKN2A, ZDHHC17, VAMP2, PRKAR1B, RGS16, AVPR1B, S100A4, PDCD6IP, RIC8B, IL17F, CASP5, ZMIZ1, MESP2, ITPKB, PLEKHG2, VAPB, DPPA2, CNOT6, DSTYK, PAFAH1B2, STRADB, LGR5, EDN3,
AURKA, EDA2R, MID1, DYRK1A, ASTL, NLRP2, BCL10, NAA16, PPT1, AP1G1, HMGN1, SBK2, GBA1, CD2, MYLK, TBC1D7, ARPC2, GNAI2, DCN, RNF40, TAL1, IFNK, APBB2, NGFR, WLS,
OCRL, PBX2, ARHGAP26, FGG, CRADD, COL8A1, CLOCK, PPIF, AKTIP, JAK2, BMPR2, NECTIN2, MAP2K1, FBXO22, TGM2, PRAMEF16, CFAP20, KLF12, EIF5A2, CHI3L1, C15orf62, LPIN3, RORC, SOHLH1, PDE5A,
MDFIC, SLC44A2, RPS27L, PXT1, IFNA14, SIN3A, MAP3K6, TLR1, FBXW4, PSME2, ZIC3, RSPO3, LRCOL1, STX1B, HEG1, SYNPO, NFIL3, ICOS, GLMN, ALDOB, BLOC1S3, SKIL, IQSEC3, EPX, TNC,
MAPK15, HSPA8, MMD, IFNG, NPAS4, SH3PXD2B, BMP4, AZU1, XIAP, NHLRC1, ABLIM3, CALCA, NRAS, APLF, PKD2, PAWR, FCN1, PSMB9, HDAC9, AGER, ALX4, VSIR, TRIAP1, DLG4, CTBP2,
BTG2, NEK4, ZNF423, NEK5, DRD5, GRM1, FGF3, HLA-DPB1, TBC1D9B, MAP3K12, HERPUD1, SLC51B, ASPNAT, DISC1, UBE2D3, HLA-DQB1, CDK5RAP3, AGAP2, PSMB1, VAV1, XRCC4, CLU, ATG5, BTK, MITF,
ATAT1, CCL8, PAX5, NLGN2, MICAL2, RWDD3, GLIPR2, ULK3, TRAF4, RGS2, PER1, DMRT1, CCL21, FZD3, CBLL1, AGPAT2, CD81, HLA-DRA, SERPINA12, CXCL13, DHX58, CHD1, IDE, SCPEP1, EPS8L2,
PREX1, CTSH, CACNA1G, SPATA13, CGAS, BRK1, MST1R, CDC25B, ZNF385A, MYL4, RFX3, AGRN, NCKAP1, ZEB2, TNFRSF21, NELFE, ANKFY1, STAT3, CAPRIN2, BTLA, SLC6A3, EGFL6, CLEC5A, ZNF384, TNFSF11,
LURAP1, XCL1, TAB2, CHD5, GPR21, ARFGEF3, PPP2R1B, YAF2, PPP1R12B, MYLIP, CLEC11A, MAP3K2, CCNT1, DMAP1, RALB, MYBPC3, CDC26, PTP4A1, LTF, ING1, NFKB2, CRIP2, MARCKSL1, NFAM1, FGD3,
ADAMTS20, NEK1, EHD2, SH3BP4, CCS, ORAI1, TRDN, NCF4, DOC2B, TLR8, CXCL11, TLN1, AZIN2, AADAC, ELMO2, MACROH2A1, MFGE8, TLR4, TAB3, CAMK2A, CAMP, HOXD10, GNAQ, VCP, EFNA1,
TIAM1, STX1A, TFAP2B, H2AZ1, SFRP1, CHSY1, SERINC5, MDFI, NRXN3, RAB27A, KPNA6, OSBPL11, HDAC7, SMAD7, NHLH2, IL23A, SPP1, CSRNP1, RUNX2, MID2, SLC6A4, RBM5, CNTNAP1, DOCK1, ATP1B3,
SMARCAD1, GRB7, HPS1, NCCRP1, NOG, CD276, SEMA4C, PPIB, TFDP2, FNDC1, ELOA, BRD7, IL36R, FZD7, TGFBR2, PSMD4, MAFB, DLC1, TAAR1, PLAC8, CA2, ZNF16, THPO, SLC25A5, TBXT,
HSD17B13, HLX, RUNX1, TEAD2, VIP, AATF, FGFR4, PDCD5, IL27RA, NR4A1, NMUR2, RGL2, CEBPG, YY1, IGFBP5, ZMAT3, CIDEA, KITLG, DAZL, RAB11A, RAMP1, TIPARP, ARHGAP21, VEGFD, E2F3,
AMOTL1, RND2, RGS11, LGI1, ARHGAP18, LY96, PAFAH1B1, ZNF462, ANXA1, NUSAP1, PSD4, ATF1, MASP1, CIITA, PRICKLE1, DDX41, TBK1, EIF5A, MAD2L2, PRKACG, RFK, HERC2, PSD2, DVL2, TMEM9B,
GLIS1, CLTRN, ROGDI, SNAPIN, NEUROD4, RGCC, PRKCA, HAX1, RABIF, CDKN2AIP, CEP290, CD79A, NPY, MBD5, FST, POPDC1, GAREM1, HSPE1, BIRC7, ARHGEF17, NKX6-2, CREBRF, PIK3R6, TBP, PAK2,
AGGF1, PDGFD, ADAMTS3, WNT4, ING5, SORL1, GSK3B, GMIP, SOX4, PSD, ZAP70, BCAR1, RABEP1, CLEC9A, GSTP1, S1PR1, RIN1, GDF10, HLA-DQA2, EPGN, UPF3B, BDKRB1, SPTBN4, TMED9, JARID2,
DVL1, RGS20, TNFRSF19, COL18A1, HNF1A, MIB2, TRPC6, OGA, AXL, SGK1, DBH, SHISA5, BAX, RASAL1, PHPT1, DOCK9, IFNAR1, ZBTB46, FAP, NTF3, ZFPM2, FNBP1L, GAPVD1, KCNH2, ELF2,
SERPINE2, RNPS1, IFNA6, MOAP1, PNPLA2, MUSK, ARHGAP45, FZD5, LRP4, F2, FFAR2, SPIDR, ACTR3B, TRIM13, CCNC, POU5F1, ATP6V1C2, CAPN1, DHX9, IL6, ALDH1A1, RASGEF1B, ERC1, CNPY3, SKP2,
CACNB4, P2RX3, CFB, RRAGA, SHANK2, HLA-DMB, DLX2, CACUL1, NENF, ETV1, ITGA2B, IL6R, PTGIR, CAB39, LOC101060376, WNK2, ATP6AP2, SLC35H1, SETMAR, FBXL5, ADRA1B, ACSL3, PDCD2, MCIDAS, BCL2L10,
DAZAP1, BCL2L12, NR2C2, POLR3GL, ARHGEF2, MVD, ATP8A2, VWC2, ADM2, TAF2, PASK, NPHS1, RNF207, RIMS2, STEAP3, SLIT2, RNF41, EGLN3, CXCL3, IGFBP1, PLGRKT, CHP2, KLHL6, ADCYAP1R1, UNC13B,
ASPA, EIF4A3, BMP8B, CUL4A, CITED4, VIM, IFNA2, DEDD2, C1GALT1C1, AMELX, RPRD1B, TRPM4, HLA-DPA1, CRTAM, RAP2A, IKBKE, SOX10, TBC1D10A, GAS6, IL4R, S1PR3, FRMPD4, SH2B2, ARHGEF28, TNFRSF10B,
MTDH, NFE2L2, DPP10, HNF1B, UVRAG, TSPAN31, TNFRSF14, MYBL2, IL13RA1, TRPS1, RGS9, SLC22A5, SOX12, MS4A2, NRG1, VASH2, CNN2, SSR1, MIB1, PRKCD, TMEM198, MYO9A, FGF4, EXOSC3, STARD8,
JPH2, VAMP3, PDPN, RGS1, USP22, TEC, RARG, TAOK3, PRDX3, MGARP, UNC5C, IL12B, EDF1, MTMR2, RCOR1, EEF1E1, PHB1, LRRC4B, DBF4B, ACKR3, CIP2A, CNKSR3, EFNB2, AKAP6, AKR1C3,
CTR9, FITM1, NCBP2, DIS3, RAC1, RNF10, ANGPTL3, ERCC6, FLT1, RAP1A, ARHGAP22, PDXP, LRP8, ARFGEF2, CTNNA2, AMIGO1, CHRNB2, OR1A2, LRP6, CNOT7, MYBBP1A, SH2B1, FRAT2, HSPB2, CDH1,
SLX4, TYRP1, GLI1, REG1A, PPP4R3B, MTSS1, FGF19, TNFSF8, INS, ARFGAP3, ABR, NFATC4, EXOSC9, PCBD1, NF2, E2F7, TBC1D4, CAMK4, GABARAPL2, GRIK2, PPARD, P2RY6, C8A, RXRB, CHRD,
PSMC5, PSMA2, HP, GUCA1B, TNFRSF1A, THBS1, MAGED1, SMURF1, CD36, BST1, GUCA1C, TBXAS1, RPA1, PCK2, STRADA, LAG3, VTN, MCU, PDE4D, BNIP2, NFIA, RAD51C, MYO10, PSMD5, KRT17,
PGLYRP4, CHIA, MAMSTR, THBS4, NLRC4, EHD1, PRAMEF22, C1QA, ADAM17, NUFIP1, BCL11B, AICDA, LLGL1, SLC30A3, TRAF2, CDC42EP3, ARID1B, PCNT, ADGRL1, PML, RGP1, ACVR1, DNMT3L, IRS1, TBC1D1,
CYSLTR1, RTRAF, ITGB2, TRAF1, XBP1, MTA1, EPS8L1, CCN1, ARHGAP44, ITGA2, IL23R, RGL3, SETSIP, ARHGAP36, LPCAT1, LRRN3, DRD2, IFT80, HOXB5, CBFB, HRG, AHI1, FOXA2, CYTL1, TSHZ3,
IL7R, ADORA1, HCRT, ARHGEF16, KCNJ2, BAG4, ARHGEF25, AGTR2, CDKN2B, ITPR3, USP17L2, CPB2, CDC6, CAT, LAT, RASL10B, ARSB, SERGEF, NFE2, MIF, ZNF326, APOH, EREG, PRG2, CAMTA2,
MLLT3, RASD2, ANKRD42, EHD4, CENPK, ZNF205, PSMB4, CLIC1, ACER3, SH3BGRL3, CD101, FOXA3, TAAR6, MUC1, DOCK5, THOC5, YBX1, MED1, OBSL1, RCVRN, LUM, TFAP2E, MICB, MLC1, CLEC3B,
DCUN1D3, TBC1D13, BMP6, CARD8, RGS4, MIA3, ADIG, MTA2, CCL24, PDCD1LG2, WRN, E2F4, GSX2, SLC11A1, CNTN2, AIFM1, GSN, CD79B, RELN, PNMA1, ANAPC2, GRIK5, IGF1R, MEIS2, PLAG1,
MED24, IGF2, PPP2CA, DENND2B, SERPINB9, SNX33, INPP5D, DMP1, CDK5RAP2, DNAJB1, PIK3R2, S100B, STMN1, MADD, PLEKHG1, CLPSL2, YES1, CARMIL1, RRAS, SIPA1L2, AFAP1L2, PGR, MRPL12, LEF1, HTR6,
KCNE2, DLX3, BCR, MCF2L, PAX1, TP63, IGF2R, PGAM4, TRIO, RIPK2, RRN3, GARNL3, PLAUR, LDLRAP1, PLA2G1B, RBP4, ARNT, RAB9A, ZIC1, PPP1R16B, BCDIN3D, SSBP3, NME1, PYDC1, ADIPOQ,
INSIG1, ATM, CD180, NOL11, NTN1, MAPK9, EGFL7, CLNK, CBLN2, POU3F2, MAPK1, KIF3B, STAT5A, HSF4, STAT6, RNF187, GLIS2, ALK, ACVR1C, ICE2, TAAR8, RARRES2, RPS9, IRF4, PDGFB,
NR2F1, DLL4, CCL19, RCC2, PROK2, SGMS1, CREB3L2, NEGR1, OLFM4, NOXO1, FGFBP1, TRAT1, NLRP4, SCAMP5, ADK, WNT3, PNMA5, AKAP5, BANK1, ASIC2, NKX2-5, FARP2, BMP15, CDK4, VPS4A,
MFNG, ELF3, PLXNB1, P2RY11, RAB7A, SF3B4, AGAP4, GPD1, GPLD1, ARRB1, GOSR2, UBA52, TMEM64, PNMA2, TBC1D2B, HAS3, DCT, APH1A, GPAM, IRS2, LILRB1, MAN2A1, TRIM5, SP6, WDR5,
COA3, SERPING1, COL4A3, POLR3G, PHACTR4, RBM4B, HPRT1, HDGF, ADCY5, ITGA3, HDAC3, C1QBP, NGF, FOXF2, EVI5L, SAP30BP, SHOX2, VRK3, TSPYL2, ATXN7L3, ATAD2B, PPARA, MET, EPC1, GPR37L1,
APOL3, CARF, CEP43, CXCL16, PKN1, VAV3, FGF14, FGF23, EN1, DBP, RBM20, TBC1D5, PLB1, TLR7, ITGB3, SIRT1, ATP2B4, ANGPTL8, PVR, C8B, PGGT1B, P2RX4, PPBP, DOCK10, PSRC1,
INPP5K, LAMB1, AAMP, LIMS1, OTP, TBX19, ID4, HYAL1, PDPK1, LIN28A, E2F1, CYTH1, ITGA6, ELANE, RNASEH2B, TBC1D14, TNFRSF10A, ARPC5L, RC3H2, TTC5, WNT10A, SYNGR3, SERPINF1, CTHRC1, CXCL5,
TBC1D15, FZD4, NOD2, TERF2IP, EZR, ANG, MYO1F, JADE1, ANXA3, AGRP, KNG1, ITGAL, ARHGDIA, ARHGEF1, TESPA1, INSL3, BNIP3, CDH15, PRKCZ, ATP7A, PTPN6, KIDINS220, PSEN1, EIF2S1, MAP4K2,
IRF1, PSMD3, MRGPRX2, ZNF711, CRTC1, DAPK3, ELF5, LPIN2, FOXE3, GTPBP1, PRKAA2, SLC9A1, MAP2K3, FGF2, PKP4, FGF20, NR1D2, PLIN5, BEX3, FUBP3, MORF4L2, SH2D2A, STK17A, ADIPOR1, RPS19,
RNF111, ESR1, ZFP91, MALT1, ARHGEF38, MAPK3, TNFSF10, HAND2, AKAP13, TATDN2, PLAGL2, MECP2, ABI1, AURKC, PSD3, PRAME, SALL1, PBX1, TLE6, CRX, POLR2C, IFI27, ADRA2B, CFH, SSTR5,
DNAJA1, CCR7, MED17, FAS, AGXT2, IL17RC, SIAH1, SMAD2, PTF1A, SMURF2, INHBB, ARHGEF39, RANBP10, TRPC1, LMO4, RIN3, ECE1, GZMA, ANGPTL4, PROM2, CREBBP, PIK3CA, ATG10, EMILIN1, MMS19,
RXFP3, CORO1B, B4GALT1, TXK, INSM1, CAMKK2, OSTN, RNASEL, NCMAP, EGFR, MAPKAPK2, SMARCA1, PAIP1, SEC14L2, SEMA5A, MAP3K8, GRTP1, EPCAM, SYNDIG1, HSP90B1, GDPGP1, CACYBP, NCOA4, NSD1, FCN3,
ABHD5, PLA2R1, BBS2, GHRHR, COL3A1, NDUFA13, PLAT, PITRM1, GALR3, ACD, PF4V1, FOXC2, CFL1, TBC1D22A, ELOC, FZD8, LMO1, EGLN2, C5, PSEN2, PID1, SFRP2, MARCHF5, TACSTD2, TNS3,
PTPRC, FGF17, BARD1, FNIP2, ARHGEF12, CKAP2, RAB3GAP1, SRGAP2C, ACSL6, TFRC, IL12A, LEFTY1, G0S2, SPIRE1, PARM1, OSR1, UBE2E2, ARID3C, ATG4B, DNAJA3, IRF2, RRP8, AFDN, CSRP3, TFE3,
TSPO, FER, IRX3, SCN5A, CCNB1, SCN4B, PDX1, POLR2I, DDR2, TBX21, YWHAG, BAMBI, APOC4, ADRA2A, TAS2R13, RASGEF1A, RASSF6, TIAL1, RALBP1, NUDT16, SIPA1, ZNF703, CXCL10, PPP2R5A, TNKS2,
CHRM4, PCNA, UNC119, IL20, IFIH1, SRSF6, USP19, PRR5, HES3, MAPK10, MAPRE3, POLR3K, GTF2F2, NPPA, OXCT1, RAB12, LRRTM3, KAT2A, CTLA4, FGA, MBD2, FERRY3, HSF2, NSMAF, TBC1D16,
MSN, SNAI1, DCDC2, AMH, SMAD5, HDAC5, CARTPT, CSF1R, HIP1, SLC1A2, ANAPC7, CELF4, MAZ, TSHR, CDH13, SAV1, ARF6, GJA5, EPHX2, NSF, UBD, CXCL6, FOS, ASNS, HMX2,
MMP3, DIRAS1, NR1I2, PIK3CD, PTPN1, SNAP47, POU2F2, DUSP22, NAP1L1, INO80, UBE2D1, CREB5, NLGN3, CC2D1A, CRHR1, SPACA3, FBXW7, FGF5, KAT8, SNX1, C4BPB, SPRTN, MDM2, LGMN, PKLR,
CD40LG, AHSA1, THRA
